Set: PMC7608835-aba3058 Table S5.xlsx-RING1B EWS-FLI1 ACTIVATED-RING1B EWSR1-FLI1 Activated Genes FLI1
Species: Homo sapiens
Database: Enrichr library Rummagene transcription factors
Study: PMC7608835
Set type: gene sets mined from supplementary tables of open-access papers
Resource: https://rummagene.com/

Genes (207):
ZCCHC18, SLC16A6, MED11, HMMR, ZNF679, DBF4, RBM11, CHCHD7, DSCC1, NUP62CL, EEIG2, INTS6L, TDRKH, TEX15, LPAR4, NUDT10, KCNRG, BARX1, UTS2, KLHL11, SOX2, FOXRED2, YBX2, MED30, IMPA1,
SINHCAF, STAU2, PPIG, INPP5D, LSM3, SIX3, TUB, RAMP2, ANKRD7, TRERF1, MRE11, ANP32E, MBOAT1, IRAK1BP1, BUB3, HAND2, GUSB, MAP7D2, PRKX, DDX59, CCDC138, ACKR3, HBA1, LYAR, KIT,
TMEM126B, NRG1, PACSIN2, MGST1, ALG10B, UBE2T, SERTAD4, MTBP, TOMM40L, PPM1N, SLC35A3, NEK3, MAP2K6, CYRIB, FNBP1L, CDIP1, KBTBD2, SASS6, TBCC, TBC1D31, FRZB, WDR12, MLLT3, BCKDHB, CRABP1,
CABYR, ZNF239, CAMKV, NDUFAF6, ZNF735, PANK3, CCNE2, GLUL, NRAS, ATRNL1, GGCT, NUDT11, HLA-DMB, ZCCHC12, METAP1, RALGPS2, TIGD2, PLCXD1, TMEM74, HYCC1, ENY2, CHML, UPF3B, PIMREG, RAD21,
PM20D2, FAIM, HSPA4L, CENPQ, NABP1, PITX1, C1QL4, TERF1, SLITRK6, TMSB15A, HEATR1, THUMPD3, IRS2, TMEM117, UBXN2B, FRRS1, OSGIN2, CMBL, TYW2, NDC1, SLC25A21, GRB14, SLC7A3, MPLKIP, DNAJC22,
ZNF486, NDUFB9, ESRRB, SBK1, ELOVL5, TRA2A, SLC35F1, DPYSL4, ZNF722, RBM34, LYPLA1, FSD1, NSG1, CRMP1, NFYA, TET1, SLC35D1, TTF2, ETAA1, GTF3C6, PTBP2, SLC18B1, PRKAR2B, TESMIN, SLC25A4,
H1-0, SPOPL, TMEFF2, RGS7BP, NDUFS2, MPV17L, ADD2, ZFP62, HAP1, DENND2C, CHST10, MRPL13, GPR174, NUDCD2, ALG10, AKAP7, SPTBN2, LRRC34, ZNF880, FAM110A, HMGN5, ENTPD3, LSM5, EPOP, SHISAL1,
ARL15, MYO19, SV2B, HOXD13, SKA2, VAMP7, DEPDC1B, FGD4, WNT10B, SP4, ACVR2B, PRKY, HNRNPA2B1, PDK3, GNA14, ZNF644, CENPV, MGAT4C, SPCS3, HBA2, CYCS, RTKN2, MTAP, KCNE3, ETFRF1,
OARD1, ZNF506, NRIP3, CHEK1, CCNE1, PARP11, SLC19A3
